# TEAD1 (TEA domain transcription factor 1) (part 1 of 4)

Organism: Homo sapiens
Source: UniBind robust binding sites
Method: ChIP-seq peaks with a well-placed motif match, within 1000 bases of a transcription start site; from most of the collection's experiments

Genes with a site, most supported first (9862):
ENSG00000227832, ARHGEF17-AS1, LRP6, LOC124902923, LATS2, AL161937.1, LINC01275, LINC01013, AL133477.3, PHACTR4, TAF12, NFYC, ENSG00000288835, LHX4, PTPN14, ENSG00000235371, ZMYND11, ITGB1-DT, AC067750.1, LDB1, SMNDC1, SMC3, TSPAN4, FAM111A, FAM111A-DT,
LOC100422399, MALAT1, ATF7IP, AC009509.2, BICD1, BICD1-AS1, CBX5, BEST3, CRY1, WSB2, RSRC2, KNTC1, PARP2, AL355075.4, RPPH1, AJUBA, ENSG00000258457, ENSG00000259132, STXBP6, RN7SL3, ENSG00000258503, ZNF609, TTC23, AC020978.4, AC118755.1,
TNFAIP1, IFT20, ERBB2, GRN, MYL12A, AP005329.3, ENSG00000262001, RIOK3, PHLPP1, ENSG00000267530, LOC101928450, SLC25A23, GTPBP3, BCAM, EHBP1, AC013437.1, ENSG00000289002, TXNRD2, LOC105372988, RPL32, CTNNB1, POC1A, ENSG00000239828, ATP6V1A, NAA50,
AC108693.2, SLC49A4, HSPBAP1, LOC105374088, AMOTL2, ENSG00000289086, PRKCI, AP2M1, GPX8, THBS4-AS1, ENSG00000253660, H2AC4, H3C2, SNRPC, ENSG00000218698, MIR2113HG, ECHDC1, CCN2, ENSG00000188185, ENSG00000224547, LINC03017, SRI, AC003991.1, TRIP6, MIR6875,
IMMP2L, ENSG00000004866, ST7-OT4, ST7-AS1, ENSG00000273571, ENSG00000273596, ENSG00000288635, ENSG00000274500, ENSG00000278055, CREB3L2, PSD3-AS1, ENSG00000253330, LYPLA1, RIGI, DNAJB5, DNAJB5-DT, NR4A3, ENSG00000236751, PLS3-AS1, AL590822.1, ENSG00000228750, NPPB, EPHA2, ENSG00000227959, LINC00339,
RCC1, SNHG3, AL360012.1, RNU11, TMEM200B, TINAGL1, ENSG00000229167, IPO13, ENSG00000288573, MAST2, LOC101926907, ADGRL2, AGL, DBT, ENSG00000230287, SLC25A24, AL359258.2, ENSG00000280186, CTTNBP2NL, RN7SL600P, S100A11, RGS5, MRPS14, Y_RNA, COP1,
ENSG00000236021, GS1-204I12.4, LOC102723834, CDC42BPA, NTPCR, IRF2BP2, LINC00707, ENSG00000285988, ITGB1, KIFBP, TYSND1, EIF4EBP2, PLAC9, AVPI1, TACC2, EIF3F, LOC124902827, AC124276.1, UEVLD, SVIP, AC006299.1, EIF3M, IFTAP, RAG2, ENSG00000289259,
PAAF1, COA4, RAB30, PANX1, YAP1, YAP1-DT, MSANTD4, ENSG00000289223, KDM5A, CCDC77, TEAD4, EMP1, WBP11, C12orf60, AC004241.4, NR4A1, RARG, SCAT2, CTDSP2, MIRLET7IHG, AC048341.2, RNU4-41P, GAS2L3, CORO1C, HPD,
RNY1P1, STARD13, AL627232.1, ENSG00000176124, DLEU2, ENSG00000275559, ENSG00000276089, LMO7, GMPR2, NEDD8, NEDD8-MDP1, MBIP, AL132857.1, PYGL, LINC02331, ENSG00000289290, PLEKHG3, PAPLN, NPC2, ENSG00000259687, THBS1, TMEM87A, GANC, ZNF106, LOC124900354,
ANXA2, KIF23, KIF23-AS1, STRA6, ENSG00000258773, NR2F2, DNAAF8, ANKS3, CD2BP2, ENSG00000260219, DCTPP1, SLC12A4, ENSG00000260459, AC099314.1, DHX38, TXNL4B, ARRB2, SPAG7, AC004771.4, ENSG00000215067, RNASEK, KCTD11, MIEF2, ACLY, CAVIN1,
TUBG2, EZH1, AARSD1, DUSP3, ENSG00000263293, TOM1L1, CLTC, AC091271.1, STRADA, SNORD104, SNHG25, SNORA50C, ENSG00000281311, ENSG00000227036, MIR4738, H3-3B, UNK, HGS, ARL16, MYL12B, MYL12-AS1, ENSG00000289624, TCF4, NEDD4L, AC005391.1,
CIRBP, LINC01775, PNPLA6, KANK3, RAB11B, MIR4999, RAB11B-AS1, CDC37, MIR1181, SYDE1, AP1M1, AC020911.3, LINC00906, ZNF181, AC020910.5, EID2, AXL, PPP1R13L, POLR1G, TMEM160, KPTN, ENSG00000268061, TMEM143, DBP, MAMSTR,
SPACA6, ENSG00000232098, ZBTB45, RRM2, E2F6, HNRNPLL, ENSG00000235586, RTN4, EFEMP1, PNO1, DNAAF10, SMANTIS, EIF2AK3, RPIA, ENSG00000237753, RND3, ENSG00000254552, GULP1, KANSL1L, IKZF2, LINC00607, AC008281.1, AL359916.1, AL049794.2, SNX5,
MGME1, GINS1, HM13-AS1, TGIF2, DLGAP4-AS1, TIAM1, CFAP298, CFAP298-TCP10L, RCAN1, ENSG00000288777, APOL2, LMCD1, ENSG00000227110, TBC1D5, NR1D2, NKIRAS1, CELSR3, ENSG00000228350, LAMB2, DAG1, GBE1, CLDND1, CLDND1-AS1, CCDC80, ENSG00000240006,
ZBTB38, RASA2, CCNL1, VEPH1, MAP3K13, DNAJB11, TBCCD1, PI4K2B, SEPSECS, ENSG00000281501, RFC1, N4BP2, ENSG00000249216, RCHY1, THAP6, NDST3, BLTP1, HSPA4L, SH3D19, ENSG00000287226, WWC2, WWC2-AS2, ACSL1, RAI14, DAB2,
ENSG00000289699, TTC33, ZCCHC9, CKMT2-AS1, AC008522.1, ZNF474, ENSG00000247311, FAM13B, ENSG00000246323, BRD8, KIF20A, DIAPH1, SH3TC2, MIR584, SH3TC2-DT, LARP1, ENSG00000230438, TFAP2A-AS2, LNC-LBCS, ENSG00000289981, H3C6, H4C8, ENSG00000289447, SRF, DST,
PDSS2, PKIB, ENSG00000289851, FBXL18, ETV1, ANLN, MATCAP2, NUDCD3, ENSG00000218586, POR, MIR4651, LOC101927269, DMTF1, DMTF1-AS1, CDK6-AS1, ENSG00000228393, IFRD1, ENSG00000279086, ENSG00000224897, ATP6V1F, FLNC-AS1, ATP6V0A4, REPIN1, AC087269.3, LINC03042,
THAP1, ENSG00000286837, SPIDR, PDE7A, ENSG00000272192, TRAM1, LACTB2-AS1, PLEKHF2, SYBU, PLGRKT, LURAP1L-AS1, IPPK, MIRLET7A1HG, ERCC6L2-AS1, ERCC6L2, RAD23B, PALM2AKAP2-AS1, CNTRL, LOC124902301, FUNDC1, UBA1, IQSEC2, PRPS1, MEGF6, EIF2S3P1,
UQCRHL, FBXO42, LINC01635, ENSG00000289694, MED18, AK2, ENSG00000284623, ENSG00000235549, AC119677.1, RAD54L, STIL, RPL21P25, CDKN2C, ENSG00000233664, NDC1, TMEM59, PRKAA2, ANKRD13C, USP33, FUBP1, DNAJB4, AC103591.3, CCN1, CNN3, EXTL2,
SLC30A7, OLFML3, ENSG00000229357, S100A2, S100A16, SLC39A1, AL358472.4, ATP8B2, LOC124904686, LMNA, DUSP12, LAMC2, DENND1B, TNNT2, LMOD1, ELF3, KISS1, RBBP5, CD34, FLVCR1, FLVCR1-DT, CENPF, TGFB2, ENSG00000232480, C1orf198,
ENSG00000223393, LGALS8, HEATR1, LINC02774, NLRP3, ENSG00000242147, PFKFB3, PFKFB3-AS1, ENSG00000289920, MCM10, HACD1, OTUD1, AL512603.2, ENSG00000234811, MYPN, SGPL1, ENSG00000289738, MICU1, BMPR1A, ACTA2-AS1, IFIT1, NOLC1, STN1, DEAF1, COX6CP5,
ENSG00000289518, SWAP70, CD82, ENSG00000255146, LOC101927495, LINC02733, PPP1R14B, PPP1R14B-AS1, NEAT1, ENSG00000278144, ENSG00000290057, AP000769.6, ENSG00000279243, AIP, PPFIA1, XNDC1N, RNF121, XNDC1N-ZNF705EP-ALG1L9P, ARAP1, STARD10, SERPINH1, CCDC90B, ENSG00000255234, PICALM, ANKRD49,
CASP4, ENSG00000287245, BCL9L, MIR4492, DPAGT1, ENSG00000289124, USP2, USP2-AS1, ENSG00000289553, ENSG00000255045, ARHGAP32, ZNF123P, SCNN1A, LTBR, ENSG00000255958, ENSG00000256155, AC007527.1, AMIGO2, LIMA1, KRT8, TNS2, TNS2-AS1, IGFBP6, STAT2, MSRB3,
RPL21P18, NUP107, LOC100507250, MIR1252, PAWR, RASSF9, KITLG, LOC105369885, METAP2, CFAP54, GLT8D2, MIR4472-2, HSPB8, COQ5, SETD1B, LINC01089, ZCCHC8, AC127002.2, ZNF140, MTIF3, UBE2L5, TEX26-AS2, CLYBL, CARS2, ING1,
ZNF219, TMEM253, ENSG00000259003, ENSG00000259054, NPAS3, LOC100419913, ATG14, PALS1, ISCA2, IRF2BPL, AC007686.3, AL049775.2, RNU6-835P, PTPN21, MEIS2, AC078909.1, BUB1B, GOLM2, ENSG00000289277, CTDSPL2, ENSG00000259595, TMOD3, ENSG00000245750, UACA, NR2E3,
PKM, UBL7, UBL7-DT, MORF4L1, TICRR, RHBDF1, MSLN, BAIAP3, ECI1, TRIDDENT, MIR365A, NFATC2IP, ENSG00000238045, ENSG00000260899, TMEM265, AC106742.1, ADGRG1, ENSG00000260650, EMC6, TAX1BP3, KIF1C, PLSCR3, AC113189.1, ALOXE3, PMP22,
SNHG29, ENSG00000277108, FLII, VTN, TRAF4, MIR365BHG, CCL2, SLFN12, KRT15, STAT3, HEXIM2-AS2, DLX4, PDK2, RNF43, APPBP2, ENSG00000259349, TANC2, AC005972.3, MAP3K3, HELZ, PITPNC1, TGIF1, AP000864.1, AFG3L2, SERPINB8,
LOC105372165, SOCS6, BSG, ENSG00000267751, CNN2, AC092068.2, SNAPC2, IER2, ENSG00000267598, ZSWIM4, GIPC1, ENSG00000279198, TPM4, BABAM1, ENSG00000269307, RPSA2, PEPD, WTIP, NFKBID, ACTN4, ACP7, ZNF234, ENSG00000289428, ZNF226, AC138470.2,
PVR, NECTIN2, FBXO46, SIX5, PPP1R15A, SLC17A7, PRMT1, FUZ, LINC01954, MIR3681HG, AC104695.4, CYP1B1-AS1, SRBD1, PPP4R3B-DT, PPP4R3B, ENSG00000212978, DEMA1, C1D, NFU1, ALMS1, ENSG00000280037, TTC31, CCDC142, AC022210.2, LIMS1,
SEPTIN10, SOWAHC, ERCC3, AC068282.1, GPR39, MGAT5, CCNT2, ENSG00000224043, ENSG00000228236, ACVR1, PLA2R1, RBMS1, MIR4785, ERICH2, ENSG00000234350, CYBRD1, NBEAL1, PNKD, LOC105373888, AC062015.1, COPS7B, ASB18, AC124861.1, C20orf96, LINC01730,
HM13, ENSG00000279253, CSE1L, CSE1L-DT, RIPOR3-AS1, ASMER1, IFNAR2, BRWD1, ENSG00000255568, ENSG00000227702, PDXK, ENSG00000231369, GAS2L1, HMGXB4, ENSG00000287236, CDC42EP1, SGSM3, MRTFA, LOC124905143, BTD, ENSG00000228791, THRB, AC006058.1, ENSG00000280435, LRRC2-AS1,
ALS2CL, CCDC12, APEH, RASSF1, RASSF1-AS1, RN7SL418P, TBC1D23, ABI3BP, ZBTB11, ZBTB11-AS1, LRRC58, BTNL12P, MSL2, DZIP1L, FAIM, U2SURP, U2SURP-AS1, PLOD2, MME, IQCJ-SCHIP1, KPNA4, KRT8P12, SEC62, FHL1P1, MCCC1,
MAGEF1, LOC107986163, IDUA, RAB28, KLHL5, ENSG00000289761, SNORA26, MIR4449, EXOC1-AS1, CEP135, UTP3, ANXA3, HELQ, MRPS18C, HERC3, ENSG00000245322, NFKB1, AF213884.3, PAPSS1, ARSJ, SPRY1, ANKRD50, LINC02615, JADE1, ENSG00000145391,
ARHGAP10, AC093599.1, GLRB, HMGB2, ENSG00000288728, TENM3, ENSG00000250106, ENSG00000250629, MOCS2, MOCS2-DT, GPBP1, GLRX, PJA2, EPB41L4A-AS3, LOX, PHAX, MIR3936, HSPA4, AC113410.4, TGFBI, ENSG00000287067, PCDHGA1, DELE1, RBM22, THG1L,
FABP6, CCNG1, LCP2, LOC105377730, ENSG00000289170, AC008429.3, CLTB, LMAN2, NHP2, ENSG00000289726, AL357054.4, GCNT2, PHACTR1, ENSG00000272269, RNU6-263P, HMGN4, ZNF391, TCP11, MAPK14, PPIL1, CCND3, RAB23, PRIM2, RNU6-411P, HMGN3,
TPBG, ENSG00000286875, MTRES1, STX7, SGK1, HIVEP2, STXBP5-AS1, SYNJ2, AL627422.2, SUN1, LINC02983, DAGLB, COXFA4, AC007029.1, CRPPA, POLR1F, GPNMB, FKBP14, PLEKHA8, TRGV9, PPIA, CCT6A, PSPH, LOC100996437, ENSG00000289059,
RPL7P30, ENSG00000278388, ZNF655, ENSG00000272647, CBLL1, CBLL1-AS1, POT1, CALD1, CNOT4, OR2F2, ABCB8, SMARCD3, AC005486.1, DLC1, TNFRSF10B, TNFRSF10B-AS1, DUSP4, RRS1, RRS1-DT, CSPP1, RPS5P5, NBN, ENSG00000275386, AC018442.2, AP001330.1,
NUDCD1, ENY2, PCAT2, ZNF16, SMARCA2, CDC37L1, CDC37L1-DT, KDM4C, BNC2, ENSG00000279608, ATOSB, GNE, TJP2, ENSG00000268364, CEMIP2, NXNL2, PTCH1, ENSG00000270332, ENSG00000259953, FKBP15, SLC31A1, SLC25A25, ARSL, MID1, ACE2,
ACE2-DT, CA5B, ZFX, ZFX-AS1, ENSG00000228933, DDX3X, WDR13, LINC02243, L29074.1, MTMR1, FLNA, ISG15, SKI, ENSG00000289914, ENSG00000224459, LINC02783, ENSG00000158747, STPG1, CNKSR1, ENSG00000289452, SLC9A1, SNHG12, SNORA16A, ZMYM4, INPP5B,
MACF1, AL356379.2, LOC100418723, UROD, ENSG00000291138, TCEANC2, MIR4781, ENSG00000237352, DNAI4, MIER1, ENSG00000289394, ANKRD13C-DT, NEXN, NEXN-AS1, LINC01361, SYDE2, KYAT3, RBMXL1, ZNF326, ENSG00000228175, F3, ENSG00000288736, TLCD4, AC104506.1, RAP1A,
RHOC, ENSG00000261595, CSDE1, ATP1A1, MIR6736, ADAMTSL4, ENSG00000203804, ENSG00000289457, POGZ, S100A10, IL6R, IL6R-AS1, RXFP4, MEX3A, NES, MRPL24, RGS4, MGST3, CREG1, C1orf105, Z97198.1, PRDX6-AS1, ZBTB37, GAS5, TOR1AIP1,
AL353708.3, ENSG00000232212, ENSG00000229747, PHLDA3, ENSG00000234678, ENSG00000288934, NUAK2, MIR135B, ENSG00000271680, C1orf116, ENSG00000224260, EGLN1, AL139161.1, LINC01139, AL359551.1, RN7SL148P, RPL7AP82, ENSG00000288922, ENSG00000240180, RBM17, ENSG00000238266, LINC00706, ENSG00000285845, SKIDA1, AL359546.1,
AL138760.1, DKK1, PRKG1-AS1, TFAM, ANK3, AL592430.2, ENSG00000228065, HERC4, LOC101928994, SAMD8, AC012560.1, ANXA11, ACTA2, IFIT2, IFIT3, COX15, CUTC, ENSG00000285932, OLMALINC, ENSG00000289301, ENSG00000288844, NT5C2, ENSG00000229256, ITPRIP, RNU6-709P,
FAM204A, LINC00867, FGFR2, LRRC27, STK32C, IFITM3, EPS8L2, OR51B5, FHIP1B, CNGA4, ZNF214, NLRP14, OLFML1, PPFIBP2, SBF2, LINC02547, TEAD1, ENSG00000212789, CSRP3, E2F8, LIN7C, BDNF-AS, LINC02742, CD59, PDHX,
APIP, ALKBH3-AS1, AC087521.3, PRDM11, ENSG00000255267, ENSG00000243802, SLC39A13, SLC39A13-AS1, ENSG00000271543, NUP160, PTPRJ, FADS1, AP001363.2, RASGRP2, GPHA2, SLC25A45, CFL1, MUS81, ENSG00000254596, RHOD, PPP6R3, ANO1, DHCR7, ACER3, CLNS1A,
PRCP, MRE11, MTMR2, MAML2, MMP10, IFT46, ENSG00000254892, MIR100HG, ST3GAL4, LOC105369558, ETS1, MIR6090, NTM-AS3, TIGAR, ENSG00000269968, LINC00612, A2M-AS1, RPL13AP20, ENSG00000244573, ENSG00000290040, AC007655.1, ARHGDIB, EPS8, MGST1, SSPN,
PPFIBP1, AC009511.2, AC012150.1, AC012150.2, AC025031.4, AC008083.2, TMEM106C, ENSG00000279840, CCNT1, DNAJC22, COX14, AC074032.1, SLC11A2, SLC4A8, GALNT6, ENSG00000257649, AC009779.5, ITGA7, NABP2, NAB2, TSPAN31, ENSG00000256083, TMBIM4, ENSG00000228144, AC022511.1,
ENSG00000257497, EEA1, LINC02410, LINC02453, GPN3, FAM216A, PTPN11, CFAP73, KMT5A, ENSG00000279135, LNX2, FRY, PDS5B, TRPC4, ENSG00000287477, SMIM2-AS1, LOC105370185, RUBCNL, NEK5, VPS36, LMO7-AS1, MBNL2, DOCK9, GAPDHP22, PCCA,
ENSG00000274605, AL136964.1, COL4A2-AS1, MCF2L, CCNB1IP1, APEX1, EGILA, LOC101929718, SUPT16H, LOC107984643, TINF2, ENSG00000289979, PPP2R3C, PRORP, ENSG00000258790, MIR6076, SOS2, SAV1, ENSG00000289866, AL358332.1, GMFB, PSMA3, ARID4A, ENSG00000258563, PPP2R5E,
ENSG00000261242, FUT8, ENSG00000276116, ENSG00000274666, ENSG00000258623, LOC107984709, ZFP36L1, ENSG00000289626, ENSG00000269945, JDP2, ENSG00000259319, AC007686.2, AC007375.3, NRXN3, VRK1, CCNK, SETD3, AL132712.1, CEP170B, TEDC1, LINC02346, ENSG00000137843, CHST14, TMEM62, MFAP1,
GABPB1, ENSG00000244879, MAPK6, MAPK6-DT, AC018904.2, SLTM, AC027088.2, NEO1, SIN3A, SNX33, ENSG00000278991, ABHD17C, U7, ENSG00000259702, NR2F2-AS1, SSTR5, SSTR5-AS1, CEMP1, MIR3178, KREMEN2, LOC124900372, ZSCAN10, TRAP1, GDE1, ABCA15P,
ENSG00000283421, YPEL3, YPEL3-DT, SETD1A, AC135048.3, PRSS8, AC026471.4, LPCAT2, CDH3, CDH3-AS1, AARS1, DDX19B, LOC102723786, PHLPP2, AC009097.4, CMC2, CENPN, ENSG00000286221, AC009148.1, CMIP, OSGIN1, COTL1, GSE1, LINC01082, PIEZO1,
APRT, ANKRD11, CTNS, SHPK, ENSG00000262304, PSMB6, INCA1, SLC13A5, ENSG00000279812, AC129492.2, SNORD118, BORCS6, SREBF1, B9D1, AC124066.1, SPECC1, NATD1, RAB34, AC010761.2, PIPOX, GRB7, MIR6884, JUP, MEOX1, NFE2L1,
NFE2L1-DT, SLC35B1, AC015795.1, AC027801.1, TOB1, AC004584.1, CUEDC1, DYNLL2, DYNLL2-DT, TRIM37, LOC124904039, PRR11, SKA2, DDX5, CEP95, AXIN2, ARMC7, CASKIN2, TSEN54, ITGB4, UBALD2, SNORD1B, MXRA7, SOCS3-DT, NARF,
NARF-AS2, LINC00667, ENSG00000264575, AP001496.2, ENSG00000266708, NDUFV2, ENSG00000265257, ENSG00000288939, AC006238.1, VAPA, AP005264.1, TUBB6, AC106037.3, SETBP1, ENSG00000279629, SMAD4, PLPP2, FSTL3, STAP2, PTPRS, ZNF699, ENSG00000269693, ZNF791, ZNF490, TRIR,
TRMT1, GDF15, AC020905.1, AC005381.1, FXYD5, PROSER3, SIPA1L3, WDR87, C19orf33, ENSG00000267375, HNRNPL, SERTAD1, AC010271.2, CEACAMP10, APOE, PPP5D1P, MIR3191, RRAS, SCAF1, MED25, ENSG00000267905, ZNF321P, MYADM, ENSG00000228323, ZNF324,
AC144450.1, LOC105373418, KLF11, ROCK2, AC099344.2, AC009486.1, TTC32, ENSG00000271991, MATN3, CIB4, RNA5SP89, RNU6-951P, CAMKMT, ACYP2, CIMIP6, RNU6-433P, ENSG00000228590, AC007381.2, LGALSL, ENSG00000223935, EXOC6B, STAMBP, LOXL3, DOK1, DNAH6,
VAMP8, VAMP5, TMEM150A, EIF2AK3-DT, IGKV6D-41, ENSG00000289077, RPL31, ENSG00000281162, TSLIG2, ENSG00000272994, ZC3H6, DARS1, DARS1-AS1, ARL6IP6, PRPF40A, WDSUB1, PSMD14-DT, FAP, FIGN, COBLL1, ZC3H15, CAVIN2, ENSG00000233766, PGAP1, CFLAR,
ENSG00000223725, METTL21A, VWC2L, AC019211.1, IRS1, AC010735.2, PDE6D, ENSG00000279218, LOC100289473, IDH3B, ENSG00000228293, AP5S1, ENSG00000252096, KAT14, LINC00261, NANP, ZNF337-AS1, ENSG00000289875, TTLL9, OSER1, SLC12A5, ENSG00000289895, NCOA3, ENSG00000287886, MIR4756,
LOC105372703, ENSG00000272259, TPD52L2, ENSG00000290226, USP25, MIR99AHG, ADAMTS1, LINC00189, IFNAR1, ENSG00000289238, ITSN1, CRYZL1, ENSG00000234703, DYRK1A, AP001437.1, AP001437.2, LCA5L, SH3BGR, C2CD2, SLC19A1, PRMT2, HDHD5, BID, DGCR8, AP000553.9,
IGLV9-49, HPS4, SRRD, LGALS1, SLC16A8, LOC124905119, TTLL12, MIR1249, LOC124905134, CIDECP1, MKRN2OS, ANKRD28, AZI2, ZCWPW2, MLH1, EPM2AIP1, ZBTB47, ENSG00000230084, DHX30, PLXNB1, ABHD14B, ACY1, PPM1M, TWF2, ERC2,
SLMAP, PTPRG, KBTBD8, AC020655.1, FOXP1, ENSG00000270562, RNU6-488P, ADGRG7, ENSG00000244561, ADPRH, ENSG00000272967, ENSG00000275348, FAM86JP, AC112482.2, TPRA1, TMCC1, ENSG00000249820, ENSG00000214289, HPS3, LINC01998, PLCH1, SPTSSB, AC061708.1, TNIK, ENSG00000279673,
PLD1, LOC124906348, FXR1, EIF4G1, IGF2BP2, ENSG00000197099, LPP, LPP-AS2, TPRG1, ENSG00000234076, ENSG00000232874, DRC9, RPL35A, TBC1D14, SLC2A9-AS1, AC025539.1, ZBED11, ENSG00000288606, ENSG00000205794, RBM47, LOC107986281, LNX1, CHIC2, REST, CENPC,
CDS1, C4orf36, AC131944.1, TIGD2, BDH2, RPL34, RPL34-DT, AC115622.1, AC097658.3, RPS3A, AC080078.1, PPID, TMEM192, GPM6A, WDR17, ENSG00000279450, EGFLAM-AS1, OSMR, ENSG00000249740, FBXO4, PAIP1, PELO-AS1, ENSG00000280159, MTREX, DHX29,
IL6ST, IL6ST-DT, ERCC8, NDUFAF2, FAM169A, ENSG00000289639, IQGAP2, ARSB, AC123595.1, AC123595.2, ELL2, CAST, LINC00492, ENSG00000249494, RAPGEF6, KIF3A, KLHL3, AC106791.2, ENSG00000249689, PURA, LOC124900193, ANKHD1-DT, PCDHA12, ENSG00000278915, PCDHGB9P,
SMIM3, HAVCR2, MED7, ENSG00000254186, HMMR, NUDCD2, C5orf58, DUSP1, CDHR2, NSD1, SQSTM1, GMDS, GMDS-DT, AL034376.2, DSP, DSP-AS1, BLOC1S5, BLOC1S5-TXNDC5, TFAP2A, ENSG00000183674, ENSG00000229401, AL022724.2, HIVEP1, MCUR1, ID4,
NRSN1, BTN3A3, ITPR3, SPDEF, ZFAND3, ZFAND3-DT, OARD1, LINC02537, LRRC1-DT, SCAT8, COL12A1, HMGN3-AS1, PGM3, RWDD2A, MDN1, TSTD3P, PRDM1, ENSG00000228624, DSE, NUS1, ENSG00000289372, SERINC1, ENSG00000279114, TPD52L1, AL355881.1,
AL121970.1, CITED2, ZDHHC14, AL117344.2, MAP3K4, RPS6KA2-IT1, RPS6KA2, LOC107986763, MIOS, ENSG00000272894, RAPGEF5, CYCS, CREB5, GGCT, COA1, VOPP1, ZNF680, SBDS, PTPN12, SEM1, ZSCAN25, MCM7, MYL10, LINC02577, ENSG00000243193,
ENSG00000243243, FAM3C, IQUB, SND1-IT1, UBE2H, ENSG00000244036, RPL27P11, CYREN, AC083862.3, SVOPL, TMEM139, ENSG00000270729, PRKAG2, ENSG00000239911, ENSG00000218672, LINC02950, AC022784.2, MIR3926-1, MIR3926-2, ENSG00000287185, AC090150.2, AC067817.1, RAB2A, ENSG00000251396, COPS5,
ARFGEF1, ARFGEF1-DT, ENSG00000253784, RPL7, RIPK2, PARAIL, PIP4P2, TRIQK, KLF10, AZIN1, ENSG00000289653, AC016405.2, ZHX2, ENSG00000272384, ATAD2, TMEM65, SQLE, SQLE-DT, ENSG00000229140, ENSG00000225259, AC083843.2, ENSG00000289405, ADCK5, VPS28, RNU6-1327P,
ADAMTSL1, MTAP, ENSG00000264545, CDKN2B, LOC101926948, HRCT1, GRHPR, SHB, BANCR, APBA1, AL162412.1, SMC5, TLE4, DAPK1, ENSG00000229694, AL158071.4, ENSG00000289123, FGD3, CDC14B, CTSV, ERP44, INVS, TEX10, MSANTD3, ENSG00000271631,
CDK5RAP2, FPGS, LCN2, SET, LINC01503, GTF3C4, DDX31, GPSM1, DKFZP434A062, TBL1X, LINC01203, SCML1, NDP-AS1, ARAF, UXT, UXT-AS1, FAAH2, RTL9, IL13RA1, MEMO1P4, FIRRE, MAP7D3, HES4, AL645608.1, C1orf159,
SSU72, LOC124903824, TPRG1L, AL513320.1, PLEKHG5, KIF1B, CENPS, CENPS-CORT, AL139424.1, PEX14, AGTRAP, CLCNKB, SZRD1, BX284668.6, ENSG00000290122, ARHGEF10L, ENSG00000230035, KLHDC7A, MICOS10, MICOS10-DT, ENSG00000270136, ENSG00000236936, C1QA, ENSG00000289692, LUZP1,
ENSG00000289014, NIPAL3, CLIC4, PAQR7, DHDDS, SMPDL3B, TRNAU1AP, ENSG00000229388, PTPRU, LINC01778, FABP3, ENSG00000235790, KHDRBS1, ZSCAN20, THRAP3, MEAF6, EPHA10, LOC130932201, ZMPSTE24, ENSG00000259943, FOXJ3, CCDC30, TMEM125, CDC20, CDC20-DT,
HYI, LOC107984948, LINC00853, ENSG00000225506, AL162430.2, BTF3L4, RPL9P12, ORC1, PRPF38A, TACSTD2, ENSG00000290013, PATJ, RNU7-123P, ENSG00000234784, CTH, ENSG00000287647, AL353651.1, CLCA4-AS1, GBP3, BCAR3, LINC01776, PALMD, RNPC3, RNPC3-DT, GPSM2,
AHCYL1, STRIP1, SLC6A17-AS1, DCLRE1B, AP4B1, SIKE1, MIR942, AL358072.1, AC241644.3, CTSS, CTXND2, ANXA9, TMEM79, MEF2D, IGSF8, DCAF8-DT, ENSG00000228917, ENSG00000285636, PBX1, LRRC52-AS1, ENSG00000227907, ENSG00000285622, SLC19A2, Z99572.1, RN7SKP160,
RASAL2, C1orf220, ENSG00000228918, TSEN15, RNF2, GLRX2, DDX59, CAMSAP2, RNPEP, ENSG00000228288, AC098934.4, ADORA1, ENSG00000229652, ENSG00000226330, PPP1R15B, RNU2-19P, EIF2D, ENSG00000231648, LAMB3, HHAT, AL356310.1, VASH2, ANGEL2, ENSG00000228536, LINC02817,
AC099066.1, EPHX1, RAB4A, RAB4A-AS1, ENSG00000282097, LINC01348, TBCE, LOC124904559, ENSG00000238085, MAP1LC3C, AL662889.1, KIF26B, ENSG00000229112, ZNF695, ENSG00000289994, SFMBT2, AC044784.1, AL157392.4, CDNF, HSPA14, MSANTD7, SUV39H2, ENSG00000272853, KIAA1217, ENKUR,
MPP7, LINC02652, MAP3K8, ENSG00000289874, HMGB1P7, CREM, AL392046.1, CCNYL2, ENSG00000285712, AC022537.1, LOC105378305, SLC25A16, ENSG00000213025, HK1, MACROH2A2, ADAMTS14, VSIR, CDH23, CHST3, DNAJC9, DNAJC9-AS1, ENSG00000272692, AC010997.5, FAS, LOC124902477,
HELLS, PYROXD2, ENSG00000231188, KAZALD1, KAZALD1-DT, NFKB2, ACTR1A, BORCS7, ENSG00000270316, AL358790.1, CNNM2, LOC107984265, GSTO1, PLEKHS1, HSPA12A, ENO4, ENSG00000273767, PLEKHA1, CHST15, FAM53B, MKI67, JAKMIP3, AL592071.1, PTDSS2, SYT8,
AC109309.1, PGAP2, TRIM6, TRIM6-TRIM34, AC013762.1, RRAS2, RPS13, HTATIP2, ENSG00000254456, ENSG00000227160, ENSG00000284969, ENSG00000255443, FJX1, AC090692.3, AC087276.2, LARGE2, PHF21A, MADD, PATL1, RN7SKP192, MIR1908, AP003064.2, NXF1, WDR74, RNU2-2,
ENSG00000285388, RPS6KA4, AP005273.1, TM7SF2, AP003068.1, AP000769.2, LTBP3, SIPA1, OVOL1-AS1, BANF1, EIF1AD, ALDH3B1, NDUFS8, GLTC1, CCND1, ENSG00000279459, FOLR1, CLPB, RAB6A, AP002770.1, AP003119.1, CAPN5, AP000893.2, ME3, GRIA4,
TEX12, ENSG00000213234, LOC101928940, ENSG00000263873, HEPACAM, ENSG00000149557, ENSG00000257271, LINC02098, NFRKB, NINJ2, NINJ2-AS1, RNU4ATAC16P, ENSG00000256721, FOXM1, RHNO1, AKAP3, NDUFA9, ENSG00000255639, ENSG00000256913, CHD4, C12orf57, RNU7-1, U47924.2, RPS20P29, ZNF705A,
RIMKLB, TMEM52B, ENSG00000277705, CREBL2, SOX5, SSPN-AS1, KLHL42, MANSC4, PTHLH, FAR2-AS1, CPNE8, ENSG00000257718, PCED1B-AS1, LOC124900322, ENSG00000280054, HDAC7, PFKM, OR8S1, KRT86, PRR13, ENSG00000257379, HOXC6, HOXC4, ENSG00000273046, HNRNPA1,
ENSG00000289154, DNAJC14, TMEM198B, DGKA, CDK2, PMEL, AC025162.1, MYL6, SMARCC2, AC073896.4, RNF41, LRP1, STAT6, R3HDM2, MBD6, DDIT3, B4GALNT1, ENSG00000280320, LINC02389, HELB, GRIP1, SNORA70G, RPL10P12, AC090109.1, ENSG00000257839,
AC074031.1, PPFIA2-AS2, MIR5700, VEZT, FGD6, AC007656.4, ENSG00000251844, BLTP3B, BLTP3B-DT, ACTR6, ENSG00000257489, GOLGA2P5, POLR3B, RIC8B, ENSG00000257545, ABTB3, VPS29, RASAL1, LINC00173, SIRT4, VPS33A, ENSG00000256861, ENSG00000280138, RILPL1, RIMBP2,
AC079031.2, MPHOSPH8, SKA3, MRPL57, CPAP, LOC105370122, USP12, SLC46A3, LINC00365, USPL1, HMGB1, STARD13-AS, FREM2, COG3, LINC01198, AL138686.1, ITM2B, FNDC3A, AL161421.1, SPRYD7, PCDH20, TEX30, AL138701.2, PRECSIT, AL442128.2,
TEP1, RNASE1, METTL17, TRAV39, BCL2L2, THTPA, AP1G2, ENSG00000287481, LINC02294, PRKD1, ENSG00000289111, MIR4503, MAP4K5, ATL1, ENSG00000258711, ENSG00000258537, AL365295.1, AL163953.1, RPL7AP4, ENSG00000258427, TRMT5, SLC38A6, MIR548H1, HSPA2, ENSG00000259160,
MAX, LINC02324, AL359232.1, PLEKHD1, AL157996.2, COX16, ENSG00000239544, ZFYVE1, MIDEAS, COQ6, FAM161B, BATF, TTLL5, ERG28, ISM2, TSHR, STON2, TTC7B-AS1, DGLUCY, CCDC88C, ENSG00000258446, CCDC88C-DT, ATG2B, GSKIP, YY1,
WARS1, WDR25, ENSG00000259023, AL118558.3, ENSG00000289482, TNFAIP2, ENSG00000259717, ENSG00000289917, EIF5, ENSG00000291313, CKB, LINC02280, ENSG00000215296, AC009268.3, RPAP1, SLC12A1, CTXN2, ENSG00000259235, GNB5, ENSG00000259577, TLN2, RNU5B-1, IGDCC3, SMAD3, CLN6,
ENSG00000260173, IMP3, IREB2, HYKK, MIR184, AC023302.1, IL16, EFL1, ENSG00000289704, AC021739.5, LINC00052, MIR9-3HG, KIF7, ZNF710-AS1, IQGAP1, BLM, CRTC3-AS1, MAN2A2, CRAT37, ENSG00000272888, AC012409.1, NPRL3, IGFALS, NHERF2, AC009065.7,
ATP6V0C, ENSG00000259784, PRSS27, PAQR4, TIGD7, ZNF75A, NAA60, CPPED1, MIR193B, LYRM1, DCUN1D3, ERI2, VWA3A, LOC105371129, SULT1A2, AC009133.4, PHKG2, AC009088.3, LOC100421259, PHKB, ITFG1, LINC02168, AC026461.3, CFAP69P1, PSME3IP1,
CCDC102A, ENSG00000288753, KIFC3, AC012325.1, ENSG00000246898, ENSG00000289415, RIPOR1, AC027682.6, ENSG00000279592, LINC01572, MIR7854, ENSG00000197943, MLYCD, BANP, GALNS, TRAPPC2L, AC135782.3, ANKRD11-AS2, ENSG00000197912, MYO1C, MIR22, LOC101927839, P2RX5, P2RX5-TAX1BP3, ENSG00000280254,
MINK1, CHRNE, PFN1, C1QBP, EIF5A, NEURL4, ZBTB4, TMEM88, AURKB, KRABD2, ZNF18, ENSG00000289910, PIGL, AC007952.6, MAPK7, ENSG00000262681, ENSG00000263368, ENSG00000266527, RPL23A, DHRS13, BLMH, RHOT1, LNCMB1, TMEM132E, TMEM132E-DT,
AC243773.2, THRA, ENSG00000279199, WIPF2, KRTAP4-6, KRT13, KRT19, NKIRAS2, PLEKHH3, DCAKD, HEXIM1, AC142472.1, ENSG00000267446, ENSG00000289729, B4GALNT2, CACNA1G-AS1, AC021491.3, SPAG9, CA10, SUPT4H1, GDPD1, MIR4729, ENSG00000267526, BRIP1, CEP112,
ENSG00000289587, WIPI1, SDK2, RPL38, GPRC5C, SLC25A19, UNC13D, RNF157-AS1, CYGB, SEPTIN9, PGS1, TIMP2, EIF4A3, ACTG1, METRNL, CLUL1, RNU6-340P, TWSG1, AP001033.3, RALBP1, AP005432.2, NAPG, IMPA2, PRELID3A, AP005482.3,
AC027449.1, TTC39C, CDH2-AS1, PIK3C3, SIGLEC15, AC120349.1, RTTN, LOC105372180, LINC01910, ENSG00000265946, AC009704.3, ZNF236, HSBP1L1, ARID3A, ADAMTSL5, GNA11, UBXN6, AC011498.1, TRIP10, MRPL4, ZNF823, ENSG00000213297, ZNF625, ZNF709, ENSG00000269755,
YJU2B, UCA1, CLEC4OP, ENSG00000269095, MRPL34, UNC13A, IQCN, ENSG00000266904, ZNF56P, CEBPG, APLP1, LRFN3, ALKBH6, ENSG00000248101, LOC101927572, ZNF570, ZNF569, PLEKHG2, PRX, HNRNPUL1, ZNF574, ZNF225-AS1, ZNF225, ZNF112, CEACAM16-AS1,
ENSG00000236807, LOC124900431, ENSG00000279407, DMPK, LOC93429, IGFL2-AS1, SLC1A5, ENSG00000278999, LMTK3, NTF4, AC008687.3, ENSG00000283663, ENSG00000287001, KCNC3, AC008655.2, MYBPC2, KLK5, CLDND2, ENSG00000269403, ZNF613, ZNF701, ZNF83, LOC122539214, ZNF611, ENSG00000269842,
PPP1R12C, AC010327.8, LINC01250, ENSG00000236008, IAH1, KCNF1, EFR3B, CCDC121, GPN1, CLIP4, XDH, VIT, MAP4K3, MAP4K3-DT, COX7A2L, ENSG00000252804, LOC105369165, CCDC85A, RNU1-32P, PUS10, PEX13, OTX1, RAB1A, ENSG00000226819, GMCL1,
C2orf42, ZNF638, TET3, MRPL19, AC062037.3, MAT2A, ST3GAL5, REEP1, NEURL3, IL1R1, ENSG00000235319, GCC2-AS1, ENSG00000231747, PAX8-AS1, LINC01191, AC073257.1, LCT-AS1, MCM6, HNMT, LYPD6B, LINC01818, AC104777.1, KCNJ3, AC061961.1, GPD2,
ENSG00000230918, XIRP2, NOSTRIN, ENSG00000214369, OLA1, PRKRA, MYO1B, CCDC150, ENSG00000282836, ENSG00000291279, MPP4, PARD3B, ENSG00000229647, TNS1-AS1, PRKAG3, MIR3131, ANKZF1, ATG9A, DAW1, ENSG00000183514, LINC00471, ECEL1, EFHD1, ENSG00000280744, RAB17,
RAB17-DT, RAMP1, AL034548.1, SLC4A11, ENSG00000274949, LRRN4, FERMT1, SLX4IP, LOC124904963, GZF1, CST9LP2, MIR3193, XKR7, AL121583.1, ASXL1, SNHG17, OSER1-DT, ADA, SLC2A10, LOC100131496, AL031666.3, B4GALT5, PELATON, ADNP, ZFP64
